purine nucleotide biosynthetic process (GO:0006164)
Drosophila melanogaster, FlyEnrichr library GO Biological Process GeneRIF

Set type: genes linked to the term through PubMed papers that mention both

Genes (12):
- Rab8 (Rab8)
- Dop1R2 (Dopamine 1-like receptor 2)
- Idh (Isocitrate dehydrogenase)
- Icmt (Isoprenylcysteine carboxyl methyltransferase)
- Hsp22 (Heat shock protein 22)
- N (Notch)
- axe (axed on X)
- Octalpha2R (alpha2-adrenergic-like octopamine receptor)
- Cirl (Calcium-independent receptor for alpha-latrotoxin)
- Rab7 (Rab7)
- Sod1 (Superoxide dismutase 1)
- DJ-1alpha (DJ-1alpha)
